substance-related disorder
Xenopus laevis, Alliance of Genome Resources disease annotations

A disease of mental health involving the abuse or dependence on a substance that is ingested in order to produce a high, alter one's senses, or otherwise affect functioning.

Identifier: DOID:303
Synonyms: organic mental disorders, substance induced; PSAB; substance-related disorders; substance use disorder; substance use disorders
Parent terms: is a disease of mental health; is a Chemically-Induced Disorders
Child terms with annotated genes: withdrawal disorder (61); substance abuse (144); substance-induced psychosis (34); Alcohol-Related Disorders (276); Narcotic-Related Disorders (96); Cocaine-Related Disorders (70); neonatal abstinence syndrome (10); substance dependence (247)
Further genes annotated only to more specific terms: 356
Evidence codes: IEA electronic annotation

Associated genes (38):
- aldh2.L (aaldehyde dehydrogenase 2 family member L homeolog): implicated via orthology, IEA based on ALDH2 (Hsa)
- avp.L (arginine vasopressin L homeolog): implicated via orthology, IEA based on AVP (Hsa)
- avp.S (arginine vasopressin S homeolog): implicated via orthology, IEA based on AVP (Hsa)
- crhbp.L (corticotropin releasing hormone binding protein L homeolog): implicated via orthology, IEA based on CRHBP (Hsa)
- crhbp.S (corticotropin releasing hormone binding protein S homeolog): implicated via orthology, IEA based on CRHBP (Hsa)
- cyp2k4.4.L (cytochrome P450 family 2 subfamily k member 4 gene 4 L homeolog): implicated via orthology, IEA based on CYP2E1 (Hsa)
- drd4.L (dopamine receptor D4 L homeolog): implicated via orthology, IEA based on DRD4 (Hsa)
- drd4.S (dopamine receptor D4 S homeolog): implicated via orthology, IEA based on DRD4 (Hsa)
- faah.2.S (fatty acid amide hydrolase, gene 2 S homeolog): implicated via orthology, IEA based on FAAH (Hsa)
- faah.3.L (fatty acid amide hydrolase, gene 3 L homeolog): implicated via orthology, IEA based on FAAH (Hsa)
- faah.3.S (fatty acid amide hydrolase, gene 3 S homeolog): implicated via orthology, IEA based on FAAH (Hsa)
- faah.S (fatty acid amide hydrolase, gene 1 S homeolog): implicated via orthology, IEA based on FAAH (Hsa)
- galr1.L (galanin receptor 1 L homeolog): implicated via orthology, IEA based on GALR1 (Hsa)
- galr1.S (galanin receptor 1 S homeolog): implicated via orthology, IEA based on GALR1 (Hsa)
- grk3.L (G protein-coupled receptor kinase 3 L homeolog): marker via orthology, IEA based on GRK3 (Hsa)
- grk3.S (G protein-coupled receptor kinase 3 S homeolog): marker via orthology, IEA based on GRK3 (Hsa)
- grk5.L (G protein-coupled receptor kinase 5 L homeolog): marker via orthology, IEA based on GRK5 (Hsa)
- grk5.S (G protein-coupled receptor kinase 5 S homeolog): marker via orthology, IEA based on GRK5 (Hsa)
- htr3b.L (5-hydroxytryptamine (serotonin) receptor 3B, ionotropic L homeolog): implicated via orthology, IEA based on HTR3B (Hsa)
- ngf.L (nerve growth factor L homeolog): marker via orthology, IEA based on NGF (Hsa)
- ngf.S (nerve growth factor S homeolog): marker via orthology, IEA based on NGF (Hsa)
- nr3c1.L (nuclear receptor subfamily 3 group C member 1 L homeolog): implicated via orthology, IEA based on NR3C1 (Hsa)
- nr3c1.S (nuclear receptor subfamily 3 group C member 1 S homeolog): implicated via orthology, IEA based on NR3C1 (Hsa)
- nr3c2.L (nuclear receptor subfamily 3 group C member 2 L homeolog): implicated via orthology, IEA based on NR3C2 (Hsa)
- nr3c2.S (nuclear receptor subfamily 3 group C member 2 S homeolog): implicated via orthology, IEA based on NR3C2 (Hsa)
- per2.L (period circadian regulator 2 L homeolog): marker via orthology, IEA based on PER2 (Hsa)
- pomc.L (proopiomelanocortin L homeolog): marker via orthology, IEA based on POMC (Hsa)
- pomc.S (proopiomelanocortin S homeolog): marker via orthology, IEA based on POMC (Hsa)
- ppa1.L (pyrophosphatase (inorganic) 1 L homeolog): implicated via orthology, IEA based on PPA2 (Hsa)
- ppa1.S (pyrophosphatase (inorganic) 1 S homeolog): implicated via orthology, IEA based on PPA2 (Hsa)
- slc6a4.L (solute carrier family 6 (neurotransmitter transporter), member 4 L homeolog): implicated via orthology, IEA based on SLC6A4 (Hsa)
- slc6a4.S (solute carrier family 6 (neurotransmitter transporter), member 4 S homeolog): implicated via orthology, IEA based on SLC6A4 (Hsa)
- slc6a4l.L (solute carrier family 6 (neurotransmitter transporter), member 4 like L homeolog): implicated via orthology, IEA based on SLC6A4 (Hsa)
- slc6a4l.S (solute carrier family 6 (neurotransmitter transporter), member 4 like S homeolog): implicated via orthology, IEA based on SLC6A4 (Hsa)
- snca.L (synuclein alpha L homeolog): marker via orthology, IEA based on SNCA (Hsa)
- snca.S (synuclein alpha S homeolog): marker via orthology, IEA based on SNCA (Hsa)
- tph2.L (tryptophan hydroxylase 2 L homeolog): implicated via orthology, IEA based on TPH2 (Hsa)
- tph2.S (tryptophan hydroxylase 2 S homeolog): implicated via orthology, IEA based on TPH2 (Hsa)
